Organism: Rattus norvegicus
Source: Alliance of Genome Resources disease annotations
Evidence codes: IEA electronic annotation

Associated genes (1):
- Sdha (succinate dehydrogenase complex flavoprotein subunit A): implicated via orthology, IEA based on SDHA (Hsa)

Disease: dilated cardiomyopathy 1GG
A dilated cardiomyopathy that has material basis in mutation in the SDHA gene on chromosome 5p15.33.
Identifier: DOID:0110435
Synonyms: CMD1GG
Parent terms: is a monogenic disease; is a dilated cardiomyopathy
